Transcription factor: Rai1 (retinoic acid induced 1)
Organism: Mus musculus
Source: TFLink, small- and large-scale evidence (part 2 of 2)

Targets, continued:
Tdrd7, Nmnat2, Azin2, Peli1, Aars2, Adamts3, Sh3bp1, Zfp281, Bop1, Psph, Tcof1, Gmcl1, Plekhm3, Ric8b, Mgat1, Trnp1, Nol4, Carmil1, Eprs1, Siae, Wdr82, Srsf9, Pusl1, Man2b2, Dolpp1,
Grin2a, Pagr1a, Rbbp4, Elp4, Nat8f1, Snx10, Ttc19, Ube3a, Lig4, Cggbp1, Fbxl13, Pdgfb, Rhebl1, Tarbp2, Stt3b, Klhl9, Lmo2, Glmn, Pnkd, Atp13a2, Atn1, Prorp, Tmem184b, Il3ra, Patz1,
Palb2, Sfxn5, Pcnx3, Urb2, Sntb2, P2rx4, Desi1, Pi4kb, Kat7, Itga8, Katna1, Ctxn2, Aamp, Trim26, Kmt2d, Cenps, Prcp, Ccdc85c, Tsc22d4, Zfp280c, Stoml2, Rad52, Zfp51, Igf1r, Ptbp1,
Axin1, Med16, Ak9, Capns1, Gtf2f2, Wdr90, Tnpo3, Pex1, Ccdc137, Fgf13, Brinp3, Nsrp1, Derpc, Marchf8, Kat6b, Ssr2, Tenm4, Eci1, Ccnj, Fam171a1, Czib, Triap1, Sertad1, Casp6, Rfc4,
Tbce, Chn2, Btbd3, Ppp1r12c, Slc15a4, Atp6v1g2, Med1, Gpr173, Mapkapk5, Dnajc8, Ift57, Alg14, Map9, Gnb2, Sys1, Rgs6, Atxn7l1, Ndufaf3, Bach2, Acvr2b, Ddhd2, Zfp866, Ncald, Vps37a, Ing2,
Zng1, Lrrn3, Kctd10, Myt1l, Gpr107, Ttc21b, Mpg, Hectd1, Des, Gm10306, Adnp2, Rnf26, Sacm1l, P4ha2, Ccdc174, Lsm3, Mbtps2, Tpm1, Maco1, Taf4, Dcun1d1, Spr, Aida, Sugt1, Stxbp4,
Wdr36, Snrpc, Ubqln4, Plcxd2, Rusc2, Rdh11, Tbc1d9, Mrps12, Ranbp1, Morn2, Pgap3, Ark2n, Aloxe3, Pet117, Commd3, Hmgb1, Pkm, Rabgap1, Ache, Hspa14, Zc3h10, Ncoa7, Supt20, Ddx59, Gps1,
Boll, Dnajc19, Ufd1, Smg6, Pura, Vhl, Fam174c, Mlh3, Kif5a, Msantd3, Irak4, Osbp, Zkscan8, Stip1, Ubac1, Enkur, Cd84, Gm5148, Sf3b4, Dennd10, Pdss2, Spa17, Wdr89, Ube2j1, Ell3,
Xbp1, Rab36, Rbmxl1, Nudt8, Ap5b1, Wasl, Usp33, Bcl7b, Dlgap3, Qki, Srbd1, Eif4ebp2, A730061H03Rik, Cenpn, Sgip1, Rfx3, Brme1, Zbtb17, Sv2b, Lsm8, Cdk9, Scn4a, Dennd11, Mettl6, Dpf1,
Rgs4, Slc22a4, Sez6, Gpatch2, Sertad4, Dynlrb1, Mfsd6, Rnf32, Crlf3, Arglu1, Hfm1, Tstd2, Dnhd1, Kat2b, Tbc1d31, Dnajc17, Ctu2, Zfp935, Cep85, Rbm6, Taf8, Nub1, Dync1h1, Brat1, Smdt1,
Atxn7l3, Bahcc1, Ints6, Neu2, Prmt7, Gcn1, Sdccag8, Gopc, Actr3b, Sf1, Smim17, Zscan21, Lamp1, Zfp1003, Polk, Zmat2, Tatdn2, Urgcp, Ktn1, Ube2v2, Ncdn, Kifc2, Rasa1, Utp15, Ifnar1,
Grk3, Nthl1, Mkx, Epha7, Lclat1, Ube2d1, Nkiras1, Pprc1, Polr1h, Mettl8, Arfip2, Slc25a53, Chd2, Phospho1, Klhl2, Pals2, Cwc22, Phykpl, Riok3, Reep3, Polr1a, Use1, Ppp2r5e, Nrip1, Ncaph2,
Nup50, Crebl2, Smn1, Rbks, Fancf, Mapk8, Slc61a1, Cab39, Ap4m1, Msmo1, Eps15, Pex7, Kif2c, Gnaq, Fmr1, Nelfb, Prss30, Krit1, Pde7a, Man1b1, Med9, Gtf2e1, Rbm18, Rab11fip3, Magi2,
Yars1, Slc25a35, Mtx3, Swi5, Rps2, Man1a2, Pmepa1, Usp19, Fstl1, Comtd1, Cfap97, Urm1, Pfkfb1, Polr2b, Fam53a, Dnajb4, Ulk4, Cyp51, Cd164l2, Ldlrad4, Pdia5, Dhx33, Mrgbp, Slc52a2, Adgrl2,
Eif1ad, Etfdh, Nrxn3, Nup85, Ube2k, Vars2, Arhgef1, Banp, Smim33, Pdk1, Tcerg1, Ippk, Ssr1, Elp6, Pate2, Zfp942, Kat2a, Abca5, Hspa5, Trub1, Polh, Tdrp, Unc45a, Noa1, Ap4e1,
Cacnb2, Ttc8, Cacng2, Clstn3, Sh2b1, Birc5, Sh3bp5l, Vps26b, Snapc1, Wdr45, Rpl7, Plekhm2, Ndufb3, Fdxacb1, Med19, B9d1, Eif2a, Immp1l, H2ac8, Lrrc28, Zmat5, Kif1a, Nt5c3b, Ccdc149, Hnrnpdl,
Dipk1a, Smarcad1, Pard6b, Abcb11, Gsto2, Kxd1, Ncoa2, Arid1b, Isoc2b, Mat2b, Drc3, Mdh1b, Pank3, Coasy, Alkbh1, Haus3, Eeig1, Eps15l1, Fbxo7, Slain1, Sgf29, Clns1a, Dhcr7, Taf9, Ndufaf5,
Pi4ka, Rad17, Fkbp3, Rpl22l1, Serp2, Usp53, Ddx54, Cbr3, Psmd10, Mysm1, Rnaseh1, Dcaf11, Klf4, Mrps18b, Mbip, Med12, Osbpl9, Ranbp17, Lratd1, Sh3gl3, Mcm7, Nudcd2, N4bp2, Nudt3, Psen2,
Hk1, Mrps15, Capzb, Pacsin3, Galk2, Dusp8, Otub2, Exoc8, Zfp142, Nudt6, Zfp874b, Ppp1r2, Pex5, Id3, Synpo, Hspb6, Zmynd11, Lamb3, Per1, Camta1, Ccdc148, Rps15a, Dmtn, Rbm20, Wscd1,
Uqcrc2, Scara5, Uba6, Irgq, Mrpl48, Nat10, Lemd2, Arid4b, Ppp1r3e, Ckap5, Vps13c, Polr3b, Zscan2, Pts, Ddx51, Mdga2, Tbkbp1, Rcor2, Fus, Zfp62, Ccl24, Atpaf1, Xrn2, Med13l, Mrps6,
Epm2aip1, Fuom, Prpf39, Nsun5, Zc3h12a, Ago2, Grik2, Prdm5, Yars2, Mzt2, Ahctf1, Tor2a, Rest, Mtmr12, Ddx39a, Dmap1, Asnsd1, Usf3, Ralgapa2, Fam228b, Frg2f1, Dnajb14, Mxd1, Wdr7, Pdlim5,
Setd1a, Hnrnpa2b1, Eri2, Mboat2, Ubn2, Rnft2, Nfs1, Prdm4, Ctns, Dcbld2, Eef1akmt3, Ttf1, Esd, Bud31, Klhl12, Ube4b, Lsm5, Pjvk, Crhr1, 4930535I16Rik, Swt1, Ppdpf, Pcmt1, Arel1, Sh3bgrl2,
H2bc27, Zfp619, Usp31, Prrg1, Zfp518a, Prss36, Reps1, Snapc5, Tiam1, Smarcd1, Usp16, Irak1bp1, Usp13, Ankrd33b, Calm2, Phf23, Irak1, Tmem143, Frmpd1, Ncoa5, Cct8, Rxfp4, Orc5, Ckmt1, D3Ertd751e,
Trub2, Cish, Acss2, Tsga10, C8g, Zfp236, Ift22, Mrps17, Tnfaip1, Rars2, Tmem198b, Ak6, Edrf1, Ccser1, Pnpo, Mapk6, Atp5mc1, Tmem208, Cfap61, Adarb1, Ccdc177, Smc3, Tmed7, Trim44, Zkscan1,
Efr3a, Hecw2, Slc41a2, Eno1, Khdc4, Flcn, Dlk2, Zfp563, Odad3, Sumo2, Tmem161a, Tmem186, Ercc8, Gins1, Usp20, Gmeb1, Furin, Tiprl, Ptbp2, Camk2n2, Hmces, Tnrc18, Zfp58, Prrt1, Macf1,
Spdl1, Dusp26, Dpysl2, Mrpl3, Slmap, Atp23, Txnrd1, Jak1, 4930524J08Rik, Map1lc3b, Gnl3, Slitrk4, Ecpas, Tcf4, Odf2, Nufip2, Apbb1, Ostm1, Rai1, Ankrd54, Plcb4, Rbm12b2, Eya1, Ankrd52, Fam53b,
Cttnbp2nl, Commd1, Rwdd2b, Hira, E2f3, Rps6, Optn, Caskin1, Nbr1, Dhx29, Dynll2, Dyrk2, Map2k7, Slc35d1, Hexim1, Skic2, Sugct, Adam9, Pfkfb3, Timmdc1, Btbd8, Ybx1, Zfand5, Scn8a, Gpx7,
Prep, Helb, Myg1, Trdmt1, Kcnk9, Ubn1, Nup54, Lrpap1, Me3, Thsd7a, Zmiz1, Abhd4, H2az1, Cd164, Rnf114, Exosc3, Klhl35, Cul5, Dmxl2, Alad, Sptlc2, Calm1, Traf7, Aatk, Mrnip,
Msh6, Pogk, Cysrt1, Ube2j2, Atf7, Uqcc2, Abhd18, Rbm39, Sart1, Slc30a1, Hipk3, Klf16, Med20, Sgo1, Eif1a, Mdm2, Selenok, Tmem87b, Wdr48, Tent4b, 1810049J17Rik, Bbip1, Vstm2b, Ndrg1, Ppp5c,
Kctd9, Egfl7, Prkdc, Pknox2, Slc2a1, Spaca6, Thap1, Ppp2r5a, Cpeb4, Zfp219, Api5, AA474408, Dmtf1, Chrac1, Afg3l1, Cdc37, Srsf6, Ddx27, Tmem179b, Smox, Tspyl2, Fkbp15, Ccdc73, Atp5mc3, Idi1,
Lysmd3, Ribc1, Slc5a3, Ice2, Map1a, Adgrl3, Nmnat1, Atp5pd, Ncapd2, Paf1, Mcts1, Fxn, Gls, Ube2l6, Iba57, Uchl1, Slc20a2, Tm6sf1, Uqcrc1, Rpl15, Pigl, Hint2, Klf10, Zdhhc8, Acin1,
Bag1, Vmn2r105, Mgme1, Zranb2, Sugp2, Gmnn, Coro1b, Pgm3, Coa5, Naxd, Usp45, Ptov1, Carm1, 2010315B03Rik, Xrcc6, Galnt17, Flii, Grk6, Kctd21, Nkain2, Uckl1, Sppl2b, Sptbn4, Trpc4ap, Ablim1,
Wtap, Spata2l, Atp5f1c, Nop16, Stxbp3, Scrt1, Nsa2, Ctdspl, Stpg2, Gak, Atp5mk, Lmbrd1, Zdhhc5, Apbb3, Myo18a, Cep126, Dctn5, Foxg1, Pdxp, Taf1b, Inka2, Kif26b, Ralgps2, Tmem11, Gpr155,
Sec24a, Swsap1, Pkn2, Ino80c, Bloc1s5, Nkain3, Iqcg, Slf2, Smarcd3, Ift27, Lancl2, Cdadc1, Uchl5, Herpud2, Zdhhc16, Cpsf4, Gatad1, Ccdc191, Prrc2b, H4c1, Ergic2, Rhpn1, Rps17, Slc25a36, Tm7sf3,
Zfp646, Phb2, H1f3, Anp32e, Sphk2, Tnfsf12, Fmc1, Nhej1, Erp29, Mad2l2, Sgsm3, Nrg3, Gpbp1, Nbea, Arl1, Mrpl14, Cox5a, Slc25a38, Pola1, Nova2, Cfap210, Akt2, Trim11, Med24, Krt34,
Trip12, Lats1, G6pdx, Sde2, Ehbp1, Npdc1, Nudt1, Inpp5k, Cyth2, Rnf6, Ksr1, Arl6ip6, Ssr4, Gemin7, Sirt3, Iffo1, Chid1, Kcnma1, Csrnp2, Pemt, Glyr1, Fstl5, Trappc1, Septin9, 4930522L14Rik,
Sumo3, Nyap1, Flot1, Nol9, Rpgr, Cct7, Stxbp6, Cwc27, Srd5a3, Ibtk, Ttll4, Rps8, Mttp, Cog4, Lrig1, Ankrd7, Thoc2l, Cuta, Rala, Gid8, Vdac2, Plekha4, Tedc2, Gas2, Mettl4,
Csk, Nmbr, Rtkn2, Fyco1, Ank2, Pmpca, Ikbkg, Dnpep, Gm42878, Npas2, Lcn3, Mrpl50, Gm49486, Pheta1, Zfp112, Etf1, Jade3, Bsdc1, Mpc2, Msh3, Retreg3, Stau1, Tfb2m, Prr3, Arih1,
Nadk, Rpl7a, Wbp4, Dnaja1, Mtmr9, Rbfox3, Celf3, Wdr93, Apoh, Ubr7, Cyb5d2, Phtf2, Rab6a, Gm6658, Ruvbl1, Plscr3, Dazap1, Pqbp1, Psmd13, Bcl11a, Zfp458, Spty2d1, Mettl25b, Osbp2, Atp10d,
Clcn6, Ankrd40, Ccdc157, Xrcc3, Snx7, Maneal, Srcap, Cenpv, Ipo5, Mef2a, Gabarapl2, Slc9a8, Csnk1d, Fbxo36, Nudt12, Hspa4l, Arih2, Nek1, Bcs1l, Micu1, Dis3l2, Ggps1, Gfm2, Spsb4, Dgcr8,
Orc3, Stx8, Mrpl51, Dis3l, Acaa2, Cox10, Pbx1, Spock1, Pcsk7, Ostf1, Atrnl1, Pigg, Dhx15, Eif3j1, Zmym2, Cyb5d1, Lipt1, Txnl4a, Pfn4, Hnrnpa3, Ugdh, Mettl23, Mtcp1, Xkr6, Eny2,
St6galnac3, Kcnh2, Cnbd2, Ccnk, Elob, Tfam, Qars1, Zdhhc12, Akap6, Ddx55, Wdr1, Afg2a, Adat2, Usp3, Cnst, Gm5468, Msantd2, Tmem242, Ahsa2, Dph3, Tpd52l1, Cirsr, Tmpo, Brpf3, Itsn1,
Relt, Szt2, Kpna4, Asb3, Spcs3, Med29, Chpf, Ttc21a, Exosc2, Mrpl40, Prrg2, Dhrs7, D2hgdh, Zfp617, Zcchc7, Cacna2d3, Rnf4, Entr1, Specc1l, Ptgr3, Ube2i, H13, Fam184a, Caprin2, Ercc1,
Thap2, Arfgef3, Mfsd11, Lsm12, Farsa, Eif1, Dbil5, Agrn, Glcci1, Zfp467, Ube2d3, Nsmf, Kiz, Tprg1l, Lonrf2, Rita1, Pfdn5, Eme2, Ormdl2, Zfp639, Lifr, Khsrp, Gm26938, Mapda, Dyrk1a,
Ociad2, Or5b105, Parl, Cstf3, Ints12, Ptch1, Ggt7, Kdm5d, Lage3, Vbp1, Samd8, Rasgrp3, Ppm1b, Dusp11, Unc119b, Cav2, E130114P18Rik, Slc38a1, Rps18, Xndc1, Ap3b1, Gria1, Cln8, Agtrap, Bzw2,
Fam149b, Slc3a2, Mydgf, Suz12, Jade2, Pbrm1, Usp34, Arhgef11, Slc7a4, Zswim9, Naa20, Gdf9, Med31, Gm9903, Dnajc14, Bmpr2, Matr3, Tmem117, Gm13889, Plagl2, Snap91, Nrdc, Chtf18, Ubald1, Aqr,
Snhg16, Unc50, Fastk, Eaf2, 1110004F10Rik, Rapgef6, Cdv3, Alg12, Npr2, Abcc1, Cep68, Prtn3, Dctd, Tubb4b, Zc3h4, Mrpl2, Mpped1, Vps35, Hadhb, Dlg4, Lysmd4, Dbf4, Tbcc, Ints9, Cdc16,
Zcchc18, Micu2, Tti1, Hbp1, Wnt8a, Abhd17c, Atp7b, Rpgrip1l, Bdp1, Srsf2, Saysd1, Gm37988, Aip, Lipa, Bmp2k, Gnl1, Gpc6, Zfp511, Churc1, Pus7l, Exoc5, Nr2f6, Zfp839, Prmt3, Isy1,
Usp27x, Myl12b, Akap7, Vma12, Ppp1cc, Trmt10a, Azin1, Galnt4, Akr7a5, Inha, Bet1l, Gm49342, Tbcd, Armcx3, Slc4a3, H2ac4, Ank3, Grk2, Gm20518, Eif2s3x, Myo5a, Smc1a, Macir, Rnf130, Xpo5,
Vamp3, Capn10, Eif4e, Shoc2, Smad2, Ubap2, Slc25a24, Tmem151a, Dcaf10, Znfx1, Scn1b, Mpz, Zfp687, Synj2, Mthfsl, Polr1has, Cip2a, Pbx3, Ivns1abp, Actrt3, Svbp, Spag9, Lyar, Atp8a2, Nim1k,
Rnf166, Tspan5, Ciart, Hsd17b8, Taf7, Ppp2r1a, Bcap31, Nf2, Terf2, Tmem170b, Tmem63c, Haus2, Rnf5, Psmd12, Uqcr10, Snx19, Kremen1, Plekhg5, Dkc1, Vkorc1l1, Ankrd42, Dapk3, Invs, Cep135, Kdg4,
Eef2kmt, Edc3, Adcy3, Atg7, Camk2g, Cfl2, Lrig2, Eif5b, Smyd5, Ttc13, Tbl1xr1, Bcl2l1, Slc4a10, Adprh, Atp1b1, Kptn, Plgrkt, Nucleolin, Memo1, Pcdh1, Nmral1, Pds5a, Usb1, Fbxo22, Abhd5,
Bacc1, Vps18, Akirin2, Cdc42se1, Commd10, Slc16a11, Ddit4, Tmub2, Tab1, Erlec1, Cep89, Dhx32, Abcf1, Eif5, Zfp846, Pdlim7, Ccng2, Sgsm1, Tmco1, Mpp3, Pfkfb2, Ntan1, Fancb, Rnaseh2a, Cenpx,
6430550D23Rik, Tnrc6b, Nfrkb, Rnf103, Zfp598, Msrb2, Ttc16, Ccz1, Chd6, Zbtb38, Zfyve19, Ankrd13c, Zfp703, Nufip1, Nalf1, Dgcr6, Senp6, Tmem43, Zfyve27, Tbl2, Usp9x, Sco1, Srp14, Psmb3, Dock4,
Zfp974, Kif24, Tmem62, Clptm1, Ttc14, Ero1a, Hectd2, Usp38, Psmc3ip, Psmd9, Ly6d, 2700049A03Rik, Mettl3, Erh, Garin5a, Gtf2e2, Syt11, Phyhipl, Ablim2, Rtf2, Nicol1, Zbtb45, Spryd4, Papola, Psrc1,
Lrrc56, Mgat3, Fam72a, Zzz3, Stx5a, Ugp2, Rrm2, Vmac, Dipk2a, Zfp668, Zfp459, Gm10190, Manf, Adsl, Insyn1, Mex3c, Gtf2a2, Dhrs1, Oscp1, Acp6, Rps16, Suclg1, Atp5mg, Lpcat4, Spin1,
Stk36, H2ac7, Ext1, Psat1, Cpsf6, Gfpt1, Nudt16, Rpl19, Gabrb3, Mbnl1, Alg2, Egln1, Nlk, Kdm4a, Herpud1, Atic, Smim10l1, Zfp959, Dffb, Serinc4, Smg5, Helz, Bcl2l11, Med11, Enpp5,
Edf1, Camk2d, Ndufb5, Rbm15b, Lhx2, Tmem141, Mlh1, Kmt5b, Ankra2, Fntb, Ube3d, Taf6l, Afap1l1, Parp11, Fkbp14, Zfp597, Ing1, Dusp15, Tprkb, Peli3, Kars1, Mpi, Zfp706, Ubap1, Arl4d,
Pwp1, Cetn2, Ash1l, Klf9, Ctc1, Eif4g2, Nkx3-1, Crlf2, Tbp, Clp1, Ybey, Metap1, Tagln3, Comt, Cdkal1, Dcun1d3, Ric8a, St6galnac6, Ppif, Nedd4, Rhbdd2, Oxsm, Stard10, Tpi1, Camk1d,
Vkorc1, B3galt6, Zfyve1, Ube2n, Hyou1, Zfp945, Kdm8, Lins1, Gstz1, Cimip4, Magoh, Abtb1, Tsc22d1, Cspp1, Lcorl, Slc60a2a, H3-3a, Ambra1, Fancg, Fam20c, Ei24, Iftap, Sdf2, Plpp5, Dnajc11,
Scamp2, Tent5d, Ten1, Ppp1r12a, Grm2, Samm50, Nagpa, Plpp2, Syt16, Poll, Fbxo6, Eif4a1, Shfl, Ubb, Phf12, Adam23, Bloc1s3, Sh3bgr, Garre1, Fbxo24, Stkld1, Cmc4, Spi1, Sgsm2, Camkk1,
Dph5, Tox, Ccne1, Mphosph8, Mcrs1, Hdac11, Dgcr2, Cldnd1, Selenof, Cbfa2t2, Cyp3a13, Sec16a, Adipor1, Tubd1, Hspa9, Exoc6b, Depdc5, Serf2, Rps26, Pabpn1, Otulin, Cacng7, Ppp4r3b, Cbx1, Ttc34,
Gtf3c3, Ralgps1, Dhps, Spdya, Zbtb7a, Bend7, Hivep1, Mgll, Zfp473, Rnf215, Ankrd16, Tex10, Slc25a51, Armcx2, Dctn4, Sdhaf2, Ttll9, Ttyh1, Uap1, Ciao1, Mlec, Gcdh, Recql5, Plaa, Ggact,
Midn, Sec61a2, Arl2bp, Gm21985, Zrsr2, Tcp11l2, Atp6v1d, Mgat4a, Twnk, Pak1ip1, Setx, Mrpl16, Hmmr, Lrp6, Gtf2h3, Ppil6, Cdca4, Zfp747l1, Zswim8, Ndrg3, Gtf3c5, Ddr1, Pank2, Fgd4, Tmem205,
Cap1, Tmem38a, Cacna2d4, Cbfb, Xylt2, Eaf1, Nras, Rabl3, Epb41l5, Arfgap2, Ppp1r15b, Bora, Zfp523, Zkscan3, Cfap69, Sumf2, Ebp, Ythdf1, Lzts1, Cry1, Ctcf, Btg1, Tsnaxip1, Rpl30, Hnrnpr,
Rbm11, Pfas, Bub3, Cacfd1, Sub1, Mtln, Rfx7, Pkn1, Ctdp1, Dtd2, Stard5, Tmed3, Tmem165, Tpra1, Adamts1, Ctr9, Mettl15, Ppp2r3d, Rusf1, Trrap, Dlg3, Wrap73, Cyb561d1, Slc25a40, Nemp1,
Dctn1, Bag5, Cops4, Plcl2, Fbxl21, Eef2k, Csnk1g1, Tma7, Exoc4, Opa3, Zfp777, Fignl1, Rps14, Nbdy, Gpr108, Ccdc40, Dyrk1b, Plxna1, Rassf5, Atraid, Trim7, Psmg1, Zfp37, AI987944, Dhx37,
Asphd2, Tnip1, Gtf3c4, Sesn1, Haus4, Zbtb44, Skic8, Tmem260, Fundc2, Dynll1, Tfe3, Eif5a, Pcnp, Zfp189, Topbp1, Pabpc4, Tpmt, Larp4b, Zc3h7a, Mfn2, Cul3, 1810010H24Rik, Tmem263, Zswim5, Yipf3,
Pip4k2b, Hjurp, Pomgnt1, Rad18, Trabd, Man1a, Unc5a, Rapgefl1, Celf2, Tmem131, Tlcd5, Hmbox1, Myom2, Hmox2, Golga5, Tmem106b, Irs2, Bcl2, Cacna1e, Pcdh7, Sipa1l1, Tpk1, Ift46, Actr2, Gtpbp10,
Wdr76, Atrx, Arpc4, Paics, Mtg1, Gpi1, Arhgap12, Txndc9, Rnf170, Prxl2a, Lpgat1, Zfp672, Pola2, Bcl7c, Mid2, Atosa, Hras, Naa30, Cmc2, Ccdc146, Wbp1l, Yrdc, Ppp1r7, Rnf157, Faim,
Fndc3b, Nubp1, Lrrtm4, Tafa5, Adam17, Adam15, Zfp605, Agbl3, Ndrg4, Hnrnpf, Pip4p1, Zswim6, Rnpepl1, Zfp143, Prdx6, Atg4b, Mrpl20, Dzip1, Sowahc, Gpr27, Lrrc40, Mindy3, Tnk2, Rbm48, Adat3,
Lrrc20, 2410002F23Rik, Magi1, Ca2, Rps25, Zfp276, Macrod2, Psd3, Drosha, Rb1, Cox7c, Rev1, Tssc4, Zhx2, Guf1, Mob1a, Coil, Brd2, Calr3, Vps41, Serinc1, Litaf, Znrf1, Tbc1d32, Nifk,
Usp1, Ewsr1, Bambi, Paqr9, Thoc7, Ercc6l2, Tbc1d9b, Rp2, Esrra, Gpat3, Ntrk2, Nr2f1, Stat5b, Ctdnep1, Pigb, Tango2, Paip2, Mtfmt, Mettl1, Pgap1, Slc35a4, Tex22, Cnot6l, Plxdc2, Aasdhppt,
Slitrk3, Zfp513, Bcl2l12, Ppfia1, Dnajb5, Hivep2, Zbtb43, Gdap1l1, Ift38, Zfp950, Pbx4, Zfp128, Trim39, Pigv, Txnl4b, Ddx21, Dnajb13, Erich1, Nrep, Gpm6a, Cog7, Nfkbiz, Nle1, Pcif1, Setd1b,
Btbd7, Uggt1, Tsc2, Ctsa, Pde1b, Gdpgp1, Tsc22d3, Crnkl1, Spdye4b, Arhgef7, Rnf10, H2bc7, Sun2, Maged2, Arpin, Tm9sf1, Ap1m1, Tial1, Map1lc3a, Armcx1, Osgin2, Nmd3, Drap1, Trip4, Dnaaf10,
Mycbp, Uba52, Clta, Zfp174, Pym1, 4933406P04Rik, Sclt1, Pfkfb4, Tube1, Kalrn, Cd2ap, 9130213A22Rik, Trmo, Gm28044, Sprn, Clstn2, Sgsh, Odc1, Dcaf8, Acot11, Mapre3, Cnppd1, Satb2, Zfp455, Rhbdd3,
Mis18bp1, Ctnna3, Zcchc9, Dnajc6, Fhod3, Gm21981, Hyls1, B930094E09Rik, Grcc10, Brd10, Rasa4, Tmem214, Gfer, Zfp26, Sort1, Nsg2, Grk5, Mtg2, Pcdhb13, Zxdc, Abcg1, Rad51, Nasp, Abi1, Ube2q1,
Scg5, Calhm2, Zfp384, Prn, Ska3, Mdh2, Tshz3, Mus81, Ccdc85b, Fam221b, Ankzf1, Acp2, Pik3r1, Bace1, Hdac1, Rxylt1, Etfbkmt, Smchd1, Fhip1b, Gapdh, Nsmaf, Kcnj11, Dusp12, H2ac21, Cbx8,
Prickle4, Bbof1, Tcea1, Orc4, Sec61b, Auts2, Larp7, Rnf138, Cdkn1b, Nup35, Echdc1, Sqle, Coro6, Zfr2, Syngr3, Ptk2, Nup133, Chsy1, Kcnb1, Recql4, Creb3, Apc, Nek8, Trpm7, Polr3c,
Syt10, Gpam, Stxbp5, Gk5, Arf1, Pnpla8, Gdap1, Snapin, Tgs1, Fbxl17, Apex2, Mrpl45, Mex3a, Hs2st1, Wdfy1, Dysf, Ago3, Fam227a, Gpr63, Pex11a, Tmem151b, Ap2a2, B430218F22Rik, Agbl5, Obsl1,
Cox6a1, Sox13, Cep95, Enah, Casp2, Atp5mj, Acsl1, Sema7a, Smarcc2, Nsdhl, Gapvd1, Zfp354a, Hlcs, Sanbr, Slc9a7, Gdi1, Znhit1, Cttnbp2, Prr36, Uqcrq, Ptpn3, Pigf, Zfp709, Eif3d, Cdc123,
Prelid1, Ylpm1, Maea, Pofut1, Gatb, Atp2a2, Slc25a1, Rsrp1, Psip1, Rnf113a1, Chek2, Shisa9, Zranb3, Dcaf17, Frs2, Tmem237, Galr3, Rbm27, Luc7l3, Fam162a, Ssmem1, Ubac2, Hba-x, Clhc1, Neto1,
Mapkapk2, Hmg20a, Ppp3ca, Cc2d1a, Slc39a9, Rab3d, Zfp41, Psmb6, Meis3, Hlf, Rbm43, Mpp1, Limch1, Ranbp10, Ankrd45, Clvs2, Rab12, Kbtbd11, Vps16, Fastkd2, Rrp8, Gnpda1, Poli, Arsg, Taok2,
Ric1, Itgb4, Lrrc4b, Pfdn4, Dnajb2, Fbxw8, Eif4e3, Matk, Lnpk, Crls1, Gm28051, Rnf2, Agl, Rpl12, H2bc4, Hs3st5, Rab30, Prr12, Fndc10, Sh3tc1, Wdr53, Mettl16, Rap2a, Man2a1, Dbr1,
H2bc21, Patj, Vamp2, Gspt1, Sfxn2, Chmp6, Tomm70a, Zfp119b, Coq8b, Pde4b, Ulk2, Gad1, Mrpl19, Ndufb8, Hspe1, Gulp1, Pigq, Plxdc1, Arap2, Cryz, Rnf121, Nebl, Slc10a7, Cdk11b, Cul2,
Rnf112, Map3k7, Calm3, Egf, Nf1, Bcas2, Rnf167, Raly, Nrxn1, Usp6nl, Hist1h2ap, Erap1, Asb7, Exo1, Cntn4, Aph1c, Pus3, Asl, Bccip, Ssbp1, Pibf1, Pum2, Morn5, Sos2, Gpr162,
Rras2, Rpl11, Msl3, Lrrc14, 4930558K02Rik, Map3k8, Zfp446, Zfp280d, Ddx39b, Zfp771, Smad4, Spopl, Tmtc1, Fbxo33, Sltm, Epha4, Ranbp9, Gprasp2, Lrriq3, Pde6d, Picalm, Mmachc, Atp6v1a, Rbbp9, Tmem14a,
Cpeb3, Zfp551, Arb2a, Tmem217, Cop1, Knop1, Nup107, Ganc, Lrch4, Pld3, Cenpm, Ube4a, Ptpra, Frmd3, Nup58, Bcat1, Asb6, Cep290, Crot, Gde1, P2rx3, Usf2, Tmem33, Mcl1, Fbxl9,
Zfp367, Nol4l, Sypl1, Wdfy3, Zfp592, Rnf208, Rap1a, Steap2, Ube2q2, Slc25a4, Ppp1r11, Psmd11, Vps53, Kbtbd12, Ammecr1l, Ube3b, Pknox1, Trio, Vti1b, Exoc6, Zfas1, Cfap57, Dbp, Alg11, Ctbp1,
Rarg, Lrrc58, Ino80d, Rab21, Rab11a, Ppp1r9a, Tm2d1, Eml4, Wdr70, Cacnb3, Spock3, Pms1, Tmem128, Fbxo44, Zdhhc24, Vars1, Zfp568, Ints13, G3bp2, Carinh, Gng7, Eed, Coq6, Hbb-bs, Tmcc1,
Add3, Suclg2, Eif4a2, Tmem223, Ocel1, Cyb5a, Mxd4, Arhgap26, Polr2e, Lmo3, Pde10a, Cdh10, Srrm2, Rce1, Rsrc1, Ccnl1, Ptpn23, Mrpl30, Umps, Slc39a7, Ccdc138, Cog2, Pmvk, Rptor, Rad51ap2,
Ubxn6, Pafah1b3, Dym, Aptx, Spart, Ptprd, Kpnb1, Creld1, Cstf2, Rbm4b, Fam161a, Serpinb6a, Zfp282, Tspan17, Zfp385b, Mga, Spink10, Dst, Ankib1, Plcd1, Prkag2, Cxxc4, Kctd20, Zbtb14, Pick1,
Rplp0, Sh3rf3, Apaf1, Cops7b, Dlst, Zkscan2, Mrps21, Rwdd2a, Slc12a2, Mapk1ip1l, Txnrd2, Fbxo2, H2ac25, Ak4, B4galt6, Pus10, Iqch, Capn5, Osbpl1a, P3h1, Ubtd1, Gmeb2, Tmem267, Ykt6, Rsf1,
Rdh5, Gale, Ddias, Gm10549, Klk1b4, Gtpbp6, Psmb2, Zpbp2, Ppp1r35, Eif2ak3, Ulk1, Hexd, Prag1, Sfmbt1, Chchd4, Mlxip, Hace1, Nup205, Sgms1, Dync1i2, Rpl6, Armc6, Tbpl1, Stau2, Il17d,
Afdn, U2af1l4, Anp32a, Ank, Ppp1r14b, Pard3b, Zfp263, L3mbtl1, Ddx24, Pdcd11, Zfp994, Ubqln2, Rpl13a, Senp8, Flrt3, Eid2, Dek, Pik3r3, Syt14, Tcf3, Bnip3, Ankrd37, Nrp2, Arhgap39, Uqcr11,
Ccdc163, Zgrf1, Plekhb2, Dbndd2, Taf5l, Qtrt2, Lsm2, Hipk2, Wnk2, Sp4, Tecpr2, Psma1, Atg12, Dop1a, Myadm, Ino80e, Zc3h18, Rft1, Tmem185b, Slc16a1, Gm10382, Elof1, Agps, Ints2, Tacc3,
Dhx35, Abhd14b, Prr16, Eral1, Isg20l2, Auh, Tgfbrap1, Trex1, Lrrtm1, Gatad2a, Hnrnpl, Rnf216, Utp18, Pdp1, Blvra, Ptp4a2, Slc25a20, Evi5l, Csde1, Kcnab1, Hid1, Tmem39a, Scd2, Lekr1, Yipf1,
Washc5, Nr1h3, Cd300e, Zcchc10, Fhip2a, Pik3ip1, Kcmf1, Eid1, Mpzl1, Cdc7, Atp1b3, Bmi1, Tubgcp2, Nuak1, Zfp422, Ppp4r1, Tsn, Samd4, Ethe1, Galns, Tbc1d16, Rnf7, Ndufa11, Cript, Lrrc42,
Parpbp, Prdm11, Usp25, Tle1, Rpp21, Tcp1, Fam229b, Ap5m1, Aagab, Gm3625, Trpc1, Asns, Cep250, Hps1, Plekhg2, Pkp4, Eif2ak4, Ddx18, Tmem240, Sbno1, Zfp286, Gskip, Cbx7, Fbxo30, Mageb3,
Vdac3, Synj2bp, Prmt5, Lyrm4, Mcm4, Jpt2, Cnih4, Rbm25, Fgd6, Cnot4, Ptges3l, Actn3, Sbds, Gm21974, Dync2li1, Zfp46, Arid1a, Ube2e2, Surf1, Cbll1, Trappc4, Fan1, Nt5e, Tdrd3, Rtn4,
Dnase1l1, Zfp667, Casd1, 2610021A01Rik, Adamts8, Sec61a1, Prkcsh, Map3k10, Nr2c2, Cpeb2, Zfand2b, Zfp184, Cdc42bpb, Ikzf5, Atrip, Rad21, Zfp326, Abhd16a, Prpf38b, Zbtb20, Klf13, Acad10
